Organism: Homo sapiens
Source: Enrichr library DisGeNET
Set type: genes associated with a disease
Resource: https://www.disgenet.org

Genes (44):
TFRC ENG PARP1 TFF1 EPHA2 MTA1 ESR1 ERBB2 CDKN2A TNF ACKR3 MUC4 YBX1 CXCL12 HRAS SAI1 CCND1 PSEN2 ACAT1 MUC1 PIK3CA HIF1A MIF NTHL1 PKLR
TAS2R64P OPRK1 S100A4 EGF LGMN PIK3CD FN1 CD44 CCN1 LGALS1 ESR2 PTPRF EIF2AK2 MAT1A PGR TNFSF10 PIK3CG PIK3CB TP53

Set: Mammary adenocarcinoma
